Butyrivibrio fibrisolvens: curated Gene Ontology annotations
Source: UniProt-GOA
Evidence codes: EXP inferred from experiment; IDA direct assay; ISS sequence or structural similarity

cytoplasm (cellular component, GO:0005737)
- glnA (Glutamine synthetase): located in, ISS

1,4-alpha-glucan branching enzyme activity (molecular function, GO:0003844)
- glgB (1,4-alpha-glucan branching enzyme GlgB): enables, IDA PMID:1938880

cellulase activity (molecular function, GO:0008810)
- ced1 (Cellodextrinase): enables, EXP PMID:2250655

glutamine synthetase activity (molecular function, GO:0004356)
- glnA: enables, ISS
